Phosphorylated protein kinase B (pAKT)
Therapeutic Target Database, clinical trial target

Gene: AKT1; AKT2; AKT3
Synonyms: RAC-serine/threonine-protein kinase; RAC-PK; Protein kinase B; Protein kinase Akt; PKB
Class: Kinase
Function: AKT kinases are 3 closely related serine/threonine-protein kinases (AKT1, AKT2 and AKT3), and which regulate many processes including metabolism, proliferation, cell survival, growth and angiogenesis. This is mediated through serine and/or threonine phosphorylation of a range of downstream substrates. Over 100 substrate candidates have been reported so far, but for most of them, no isoform specificity has been reported. AKT is responsible of the regulation of glucose uptake by mediating insulin-induced translocation of the SLC2A4/GLUT4 glucose transporter to the cell surface. Phosphorylation of PTPN1 at 'Ser-50' negatively modulates its phosphatase activity preventing dephosphorylation of the insulin receptor and the attenuation of insulin signaling. Phosphorylation of TBC1D4 triggers the binding of this effector to inhibitory 14-3-3 proteins, which is required for insulin-stimulated glucose transport. AKT regulates also the storage of glucose in the form of glycogen by phosphorylating GSK3A at 'Ser-21' and GSK3B at 'Ser-9', resulting in inhibition of its kinase activity. Phosphorylation of GSK3 isoforms by AKT is also thought to be one mechanism by which cell proliferation is driven. AKT regulates also cell survival via the phosphorylation of MAP3K5 (apoptosis signal-related kinase). Phosphorylation of 'Ser-83' decreases MAP3K5 kinase activity stimulated by oxidative stress and thereby prevents apoptosis. AKT mediates insulin-stimulated protein synthesis by phosphorylating TSC2 at 'Ser-939' and 'Thr-1462', thereby activating mTORC1 signaling and leading to both phosphorylation of 4E-BP1 and in activation of RPS6KB1. AKT is involved in the phosphorylation of members of the FOXO factors (Forkhead family of transcription factors), leading to binding of 14-3-3 proteins and cytoplasmic localization. In particular, FOXO1 is phosphorylated at 'Thr-24', 'Ser-256' and 'Ser-319'. FOXO3 and FOXO4 are phosphorylated on equivalent sites. AKT has an important role in the regulation of NF-kappa-B-dependent gene transcription and positively regulates the activity of CREB1 (cyclic AMP (cAMP)-response element binding protein). The phosphorylation of CREB1 induces the binding of accessory proteins that are necessary for the transcription of pro-survival genes such as BCL2 and MCL1. AKT phosphorylates 'Ser-454' on ATP citrate lyase (ACLY), thereby potentially regulating ACLY activity and fatty acid synthesis. Activates the 3B isoform of cyclic nucleotide phosphodiesterase (PDE3B) via phosphorylation of 'Ser-273', resulting in reduced cyclic AMP levels and inhibition of lipolysis. Phosphorylates PIKFYVE on 'Ser-318', which results in increased PI(3)P-5 activity. The Rho GTPase-activating protein DLC1 is another substrate and its phosphorylation is implicated in the regulation cell proliferation and cell growth. AKT plays a role as key modulator of the AKT-mTOR signaling pathway controlling the tempo of the process of newborn neurons integration during adult neurogenesis, including correct neuron positioning, dendritic development and synapse formation. Signals downstream of phosphatidylinositol 3-kinase (PI(3)K) to mediate the effects of various growth factors such as platelet-derived growth factor (PDGF), epidermal growth factor (EGF), insulin and insulin-like growth factor I (IGF-I). AKT mediates the antiapoptotic effects of IGF-I. Essential for the SPATA13-mediated regulation of cell migration and adhesion assembly and disassembly. May be involved in the regulation of the placental development. Phosphorylates STK4/MST1 at 'Thr-120' and 'Thr-387' leading to inhibition of its: kinase activity, nuclear translocation, autophosphorylation and ability to phosphorylate FOXO3. Phosphorylates STK3/MST2 at 'Thr-117' and 'Thr-384' leading to inhibition of its: cleavage, kinase activity, autophosphorylation at Thr-180, binding to RASSF1 and nuclear translocation. Phosphorylates SRPK2 and enhances its kinase activity towards SRSF2 and ACIN1 and promotes its nuclear translocation. Phosphorylates RAF1 at 'Ser-259' and negatively regulates its activity. Phosphorylation of BAD stimulates its pro-apoptotic activity. Phosphorylates KAT6A at 'Thr-369' and this phosphorylation inhibits the interaction of KAT6A with PML and negatively regulates its acetylation activity towards p53/TP53.

Drugs by highest clinical status
Phase 2: MNX-100 (modulator)
